MCN 5652
Homo sapiens, Probes & Drugs

Targets (4):
- SLC6A4 (solute carrier family 6 member 4): cellular pActivity 11.0
- SLC6A2 (solute carrier family 6 member 2): biochemical pActivity 8.74; cellular pActivity 7.95
- MAPT (microtubule associated protein tau): biochemical pActivity 4.6
- SLC6A3 (solute carrier family 6 member 3): biochemical pActivity 7.63; cellular pActivity 6.95
